# Chk2 Inhibitor

Organism: Homo sapiens
Source: Probes & Drugs

Targets (8):
- CDK5R1 (cyclin dependent kinase 5 regulatory subunit 1): biochemical pActivity 6.75
- CCNB2 (cyclin B2): biochemical pActivity 6.1
- CCNB1 (cyclin B1): biochemical pActivity 6.1
- CHEK2 (checkpoint kinase 2): biochemical pActivity 8.1
- CDK1 (cyclin dependent kinase 1): biochemical pActivity 6.1
- CHEK1 (checkpoint kinase 1): biochemical pActivity 6.62
- CCNB3 (cyclin B3): biochemical pActivity 6.1
- CDK5 (cyclin dependent kinase 5): biochemical pActivity 6.75
